GO term: amino acid import
Species: Gallus gallus
Database: Gene Ontology annotations
Description: The directed movement of amino acids into a cell or organelle.
Identifier: GO:0043090
Synonyms: amino acid uptake
Parent terms: is a amino acid transport
Aspect: biological process
Evidence codes: ISS sequence or structural similarity

Genes annotated directly (1):
- SLC38A2 (solute carrier family 38 member 2): involved in, ISS
